# P11

Organism: Caenorhabditis elegans
Source: WormBase anatomy annotations

Postembryonic blast cells for ventral cord motorneurons, ventral hypodermis, vulva, male preanal ganglion; ventral hypodermis in L1

Genes expressed here (42):
- wrt-8 (Warthog protein 8 N-product): WBPaper00003717
- lin-14 (Protein lin-14): WBPaper00001137
- nhr-40 (Nuclear hormone receptor family member nhr-40): WBPaper00028428
- let-70 (Ubiquitin-conjugating enzyme E2 2): WBPaper00002501
- ceh-20 (Homeobox protein ceh-20): WBPaper00025016
- cwn-1 (Protein Wnt-1): WBPaper00038522
- unc-83 (KASH domain-containing protein;Nuclear migration protein unc-83): WBPaper00005053
- dpy-19 (C-mannosyltransferase dpy-19): WBPaper00004437
- apr-1 (Adenomatous polyposis coli protein;Adenomatous polyposis coli protein-related protein 1): WBPaper00003991
- mab-5 (Homeobox protein mab-5): WBPaper00040986; WBPaper00001798 | uncertain, WBPaper00001639
- pal-1 (Homeobox protein pal-1): uncertain, WBPaper00004499
- dpy-7 (Cuticle collagen dpy-7): WBPaper00002736
- let-502 (Rho-associated protein kinase let-502): WBPaper00003517
- pry-1 (Axin-like protein pry-1): WBPaper00005278
- egl-18 (Putative transcription factor egl-18): WBPaper00006429
- ref-2 (Zinc finger transcription factor ref-2): WBPaper00005355; WBPaper00029055; WBPaper00042262 | uncertain, WBPaper00033076
- ets-4 (Transcription factor ets-4): WBPaper00004512
- elt-3 (Transcription factor elt-3): WBPaper00003515
- lpr-1 (Lipocalin domain-containing protein;Lipocln_cytosolic_FA-bd_dom domain-containing protein): WBPaper00032973
- mig-5 (Segment polarity protein dishevelled homolog mig-5): WBPaper00028396
- cul-2 (Cullin-2): WBPaper00003829
- unc-40 (Netrin receptor unc-40): WBPaper00002571
- daf-3 (Smad protein daf-3): WBPaper00002915
- hlh-3 (Helix-loop-helix protein 3): WBPaper00031977
- lin-39 (Homeobox protein lin-39): WBPaper00027035
- nhr-25 (Nuclear hormone receptor family member nhr-25): WBPaper00004124
- unc-73 (CRAL-TRIO domain-containing protein;DH domain-containing protein;Rho guanine nucleotide exchange factor 26;Triple functional domain protein): WBPaper00003027; WBPaper00026785
- daf-12 (Nuclear hormone receptor HR3;Nuclear hormone receptor family member daf-12): WBPaper00004181
- hbl-1 (C2H2-type domain-containing protein;Hunchback-like protein): WBPaper00003392; WBPaper00005909
- qua-1 (Protein qua-1): WBPaper00027129
- psa-3 (Transcriptional coregulator psa-3): WBPaper00027741
- eor-1 (C2H2-type domain-containing protein;Zinc finger protein): WBPaper00040986; WBPaper00005344
- mir-57 (ncRNA): WBPaper00037133
- mig-15 (Serine/threonine-protein kinase mig-15): uncertain, WBPaper00032247
- lin-17 (Frizzled-4): WBPaper00027345
- vab-15 (Homeobox protein vab-15): WBPaper00004685
- egl-20 (Protein Wnt): WBPaper00038522
- eor-2 (EOR-2): WBPaper00005344
- plx-1 (Sema domain-containing protein): WBPaper00005257
- unc-6 (Netrin unc-6): WBPaper00002378; WBPaper00036072
- cye-1 (G1/S-specific cyclin-E): WBPaper00005708
- plx-2 (Plexin-2): WBPaper00029396; WBPaper00040551

Genes expressed here: WBPaper00040986 (18):
ama-1, C25D7.10, cdc-5L, ceh-41, ceh-43, cnd-1, die-1, elt-1, elt-6, moe-3, myrf-2, nhr-171, nhr-49, R144.3, rbm-26, sup-37, unc-130, zip-8

Identifier: WBbt:0004410
Parent terms: is a ventral cord blast cell
